rreb1
Homo sapiens, Harmonizome dataset GeneRIF Biological Term Annotations

ras responsive element binding protein 1. The protein encoded by this gene is a zinc finger transcription factor that binds to RAS-responsive elements (RREs) of gene promoters. It has been shown that the calcitonin gene promoter contains an RRE and that the encoded protein binds there and increases expression of calcitonin, which may be involved in Ras/Raf-mediated cell differentiation. Multiple transcript variants encoding several different isoforms have been found for this gene. [provided by RefSeq, Dec 2009] (NCBI Entrez Gene Database, 6239)

Set type: biological term
Association: gene-biological term associations from literature-supported statements describing functions of genes
Measurement: association by literature curation

Genes (9):
CD209, PDE6B, SLC39A1, MIR145, KRAS, RREB1, TP53, MIR143, SLC39A3
